# LINC01232

Organism: Homo sapiens
Source: Enrichr library lncHUB lncRNA Co-Expression
Set type: genes whose expression correlates most with the named gene across public RNA-seq samples
Resource: https://amp.pharm.mssm.edu/lnchub/

Genes (100):
- DTX3L (deltex E3 ubiquitin ligase 3L)
- RAB5IF (RAB5 interacting factor)
- TFG (trafficking from ER to golgi regulator)
- PSMB2 (proteasome 20S subunit beta 2)
- SNRPG (small nuclear ribonucleoprotein polypeptide G)
- PROSER1 (proline and serine rich 1)
- MRPL3 (mitochondrial ribosomal protein L3)
- KIF18A (kinesin family member 18A)
- RFC3 (replication factor C subunit 3)
- BAK1 (BCL2 antagonist/killer 1)
- ETV7 (ETS variant transcription factor 7)
- SRPK1 (SRSF protein kinase 1)
- ZDHHC20 (zDHHC palmitoyltransferase 20)
- LIPT2 (lipoyl(octanoyl) transferase 2)
- MEMO1 (mediator of cell motility 1)
- EPSTI1 (epithelial stromal interaction 1)
- TGIF2-RAB5IF (TGIF2-RAB5IF readthrough)
- CKAP2 (cytoskeleton associated protein 2)
- PRELID3B (PRELI domain containing 3B)
- CCNA2 (cyclin A2)
- ESCO2 (establishment of sister chromatid cohesion N-acetyltransferase 2)
- MST1R (macrophage stimulating 1 receptor)
- TMEM45B (transmembrane protein 45B)
- CDKN3 (cyclin dependent kinase inhibitor 3)
- STIL (STIL centriolar assembly protein)
- PLK1 (polo like kinase 1)
- SGO1 (shugoshin 1)
- DTX2 (deltex E3 ubiquitin ligase 2)
- APOL6 (apolipoprotein L6)
- DEPDC1 (DEP domain containing 1)
- PLSCR1 (phospholipid scramblase 1)
- E2F8 (E2F transcription factor 8)
- LHFPL5 (LHFPL tetraspan subfamily member 5)
- CEBPB (CCAAT enhancer binding protein beta)
- MED30 (mediator complex subunit 30)
- MKI67 (marker of proliferation Ki-67)
- TMPRSS4 (transmembrane serine protease 4)
- NMI (N-myc and STAT interactor)
- CKS1B (CDC28 protein kinase regulatory subunit 1B)
- AURKA (aurora kinase A)
- SNRPA1 (small nuclear ribonucleoprotein polypeptide A')
- UCHL3 (ubiquitin C-terminal hydrolase L3)
- PDSS1 (decaprenyl diphosphate synthase subunit 1)
- ELF3 (E74 like ETS transcription factor 3)
- ECT2 (epithelial cell transforming 2)
- ALG3 (ALG3 alpha-1,3- mannosyltransferase)
- STPG4 (sperm-tail PG-rich repeat containing 4)
- MTFR2 (mitochondrial fission regulator 2)
- SACK1H (scaffolding CK1 anchoring protein H)
- PKP2 (plakophilin 2)
- CASP10 (caspase 10)
- CASP8 (caspase 8)
- BAIAP2L1 (BAR/IMD domain containing adaptor protein 2 like 1)
- F8A2 (coagulation factor VIII associated 2)
- PSMB9 (proteasome 20S subunit beta 9)
- POLQ (DNA polymerase theta)
- ELF4 (E74 like ETS transcription factor 4)
- IL15RA (interleukin 15 receptor subunit alpha)
- GPX2 (glutathione peroxidase 2)
- SLA2 (Src like adaptor 2)
- LSR (lipolysis stimulated lipoprotein receptor)
- ATP5MF (ATP synthase membrane subunit f)
- UNC93B1 (unc-93B1 regulator of TLR signaling)
- CEP55 (centrosomal protein 55)
- DPM1 (dolichyl-phosphate mannosyltransferase subunit 1, catalytic)
- TIMCC (TIM double twin CX3C motif chaperone)
- ZDHHC12 (zDHHC palmitoyltransferase 12)
- TMEM238 (transmembrane protein 238)
- MTRF1 (mitochondrial translation release factor 1)
- PPIA (peptidylprolyl isomerase A)
- SKA3 (spindle and kinetochore associated complex subunit 3)
- UBALD2 (UBA like domain containing 2)
- PRICKLE3 (prickle planar cell polarity protein 3)
- HMMR (hyaluronan mediated motility receptor)
- LSM12 (LSM12 homolog)
- SP140L (SP140 like nuclear body protein)
- EIF2S2 (eukaryotic translation initiation factor 2 subunit beta)
- PSME2 (proteasome activator subunit 2)
- FUT2 (fucosyltransferase 2 (H blood group))
- EED (embryonic ectoderm development)
- UBE2C (ubiquitin conjugating enzyme E2 C)
- MROH6 (maestro heat like repeat family member 6)
- PARP12 (poly(ADP-ribose) polymerase family member 12)
- BORA (BORA aurora kinase A activator)
- PATL1 (PAT1 homolog 1, processing body mRNA decay factor)
- INAVA (innate immunity activator)
- CTU1 (cytosolic thiouridylase subunit 1)
- FSAF1 (40S small subunit processome assembly factor 1)
- MOB1A (MOB kinase activator 1A)
- B3GNT3 (UDP-GlcNAc:betaGal beta-1,3-N-acetylglucosaminyltransferase 3)
- PRELID1 (PRELI domain containing 1)
- GRIN2D (glutamate ionotropic receptor NMDA type subunit 2D)
- LGALS9 (galectin 9)
- KLF5 (KLF transcription factor 5)
- MIX23 (mitochondrial matrix import factor 23)
- RDM1 (RAD52 motif containing 1)
- CDC25C (cell division cycle 25C)
- KRTCAP3 (keratinocyte associated protein 3)
- TAF4 (TATA-box binding protein associated factor 4)
- BCL2L14 (BCL2 like 14)
